# Sort1

Organism: Mus musculus
Source: miEAA, miRTarBase mature

microRNAs (15):
- mmu-miR-297b-3p
- mmu-miR-344e-3p
- mmu-miR-340-5p
- mmu-miR-466i-3p
- mmu-miR-466e-3p
- mmu-miR-410-3p
- mmu-miR-142a-5p
- mmu-miR-466n-3p
- mmu-miR-466d-3p
- mmu-miR-467g
- mmu-miR-466a-3p
- mmu-miR-362-3p
- mmu-miR-329-3p
- mmu-miR-344d-3p
- mmu-miR-669m-3p
